AWA(WBbt:0005670)
Caenorhabditis elegans, WormEnrichr library Anatomic Associations WormBase 2018

Set type: genes associated with an anatomical structure

Genes (44):
- gpa-5 (Guanine nucleotide-binding protein alpha-5 subunit)
- mir-124 (ncRNA)
- pgp-2 (ABC-type xenobiotic transporter)
- pnc-1 (nicotinamidase)
- daf-25 (Dauer abnormal formation protein 25)
- odr-8 (Ufm1-specific protease)
- gcy-2 (pseudo)
- sra-13 (Serpentine receptor class alpha-13)
- daf-2 (Insulin-like receptor subunit beta;Protein kinase domain-containing protein;receptor protein-tyrosine kinase)
- pkc-1 (Protein kinase C;Protein kinase C-like 1B)
- C33A12.4 (TFIP11)
- gpa-6 (Guanine nucleotide-binding protein alpha-6 subunit)
- srh-74 (Serpentine Receptor, class H)
- dsc-1 (Homeobox protein dsc-1)
- kin-29 (Serine/threonine-protein kinase kin-29)
- sra-17 (Serpentine receptor class alpha-17)
- ocr-2 (Ion transport domain-containing protein)
- efn-2 (Ephrin RBD domain-containing protein)
- arr-1 (Beta-arrestin arr-1)
- cank-26 (Cilia- and flagella-associated protein 157)
- spin-3 (Major facilitator superfamily (MFS) profile domain-containing protein)
- tax-6 (Serine/threonine-protein phosphatase 2B catalytic subunit)
- oig-8 (Ig-like domain-containing protein)
- odr-10 (Serpentine receptor class r-10)
- nphp-1 (Nephrocystin-1-like protein)
- tbb-4 (Tubulin beta-4 chain)
- osm-9 (Ion transport domain-containing protein)
- odr-4 (Odorant response abnormal protein 4)
- K07C11.10 (BBSome-interacting protein 1)
- lin-11 (Protein lin-11)
- gpa-3 (Guanine nucleotide-binding protein alpha-3 subunit)
- odr-7 (Nuclear hormone receptor family member odr-7)
- flp-19 (WANQVRF-amide)
- ocr-1 (ANK_REP_REGION domain-containing protein;Ion transport domain-containing protein)
- tba-9 (Tubulin alpha chain)
- ins-1 (Insulin-like peptide INSL5)
- srab-9 (Serpentine Receptor, class AB (Class A-like))
- odr-3 (Guanine nucleotide-binding protein alpha-17 subunit)
- npr-5 (G-protein coupled receptors family 1 profile domain-containing protein)
- srx-47 (G-protein coupled receptors family 1 profile domain-containing protein)
- trpa-1 (Ion transport domain-containing protein;Transient receptor potential cation channel subfamily A member 1 homolog)
- Y55D5A.1 (Mediator complex subunit 8)
- ncs-1 (Neuronal calcium sensor 1)
- dkf-2 (Serine/threonine-protein kinase dkf-2)
